Relations of Homo sapiens FOXD4L4 in curated interaction databases, through Pathway Commons

FOXD4L4 interacts with MAPRE3 (IntAct/BioGRID) [PMID 32296183].